Gene set: everted lower lip vermilion
Species: Homo sapiens
Database: Harmonizome dataset HPO Gene-Disease Associations
Description: An abnormal configuration of the lower lip such that it is turned outward i.e., everted, with the Inner aspect of the lower lip vermilion (normally opposing the teeth) being visible in a frontal view. (Human Phenotype Ontology, HP_0000232)
Link: http://compbio.charite.de/hpoweb/showterm?id=HP:0000232
Set type: phenotype
Association: gene-phenotype associations by mapping disease genes to disease phenotypes
Measurement: association by data aggregation

Genes (74):
- ABCA12 (ATP binding cassette subfamily A member 12)
- ABCC9 (ATP binding cassette subfamily C member 9)
- ABHD5 (abhydrolase domain containing 5, lysophosphatidic acid acyltransferase)
- ADAMTS2 (ADAM metallopeptidase with thrombospondin type 1 motif 2)
- ALOX12B (arachidonate 12-lipoxygenase, 12R type)
- ANTXR1 (ANTXR cell adhesion molecule 1)
- ARID1B (AT-rich interaction domain 1B)
- ATRX (ATRX chromatin remodeler)
- BAZ1B (bromodomain adjacent to zinc finger domain 1B)
- BDNF (brain derived neurotrophic factor)
- CCDC8 (coiled-coil domain containing 8 subunit of 3M complex)
- CLIP2 (CAP-Gly domain containing linker protein 2)
- CUL4B (cullin 4B)
- CUL7 (cullin 7)
- CYP4F22 (cytochrome P450 family 4 subfamily F member 22)
- EDA (ectodysplasin A)
- EDA2R (ectodysplasin A2 receptor)
- EDAR (ectodysplasin A receptor)
- EDARADD (EDAR associated via death domain)
- EHMT1 (euchromatic histone lysine methyltransferase 1)
- ELN (elastin)
- EPHX1 (epoxide hydrolase 1)
- ERCC1 (ERCC excision repair 1, endonuclease non-catalytic subunit)
- ERCC2 (ERCC excision repair 2, TFIIH core complex helicase subunit)
- ERCC5 (ERCC excision repair 5, endonuclease)
- ERCC6 (ERCC excision repair 6, chromatin remodeling factor)
- FBXL4 (F-box and leucine rich repeat protein 4)
- FGD1 (FYVE, RhoGEF and PH domain containing 1)
- FOXC1 (forkhead box C1)
- FOXG1 (forkhead box G1)
- GBA1 (glucosylceramidase beta 1)
- GTF2I (general transcription factor IIi)
- GTF2IRD1 (GTF2I repeat domain containing 1)
- HDAC8 (histone deacetylase 8)
- HGSNAT (heparan-alpha-glucosaminide N-acetyltransferase)
- HSPG2 (heparan sulfate proteoglycan 2)
- IDUA (alpha-L-iduronidase)
- IFT122 (intraflagellar transport 122)
- IFT43 (intraflagellar transport 43)
- IGF1R (insulin like growth factor 1 receptor)
- KANSL1 (KAT8 regulatory NSL complex subunit 1)
- KIFBP (kinesin family binding protein)
- LIMK1 (LIM domain kinase 1)
- LIPN (lipase family member N)
- MBD5 (methyl-CpG binding domain protein 5)
- MCOLN1 (mucolipin TRP cation channel 1)
- MECP2 (methyl-CpG binding protein 2)
- MGAT2 (alpha-1,6-mannosyl-glycoprotein 2-beta-N-acetylglucosaminyltransferase)
- MSX1 (msh homeobox 1)
- MYCN (MYCN proto-oncogene, bHLH transcription factor)
- NIPAL4 (NIPA like domain containing 4)
- NRAS (NRAS proto-oncogene, GTPase)
- OBSL1 (obscurin like cytoskeletal adaptor 1)
- OCRL (OCRL inositol polyphosphate-5-phosphatase)
- PAX6 (paired box 6)
- PHGDH (phosphoglycerate dehydrogenase)
- PITX2 (paired like homeodomain 2)
- POMGNT1 (protein O-linked mannose N-acetylglucosaminyltransferase 1 (beta 1,2-))
- PSAT1 (phosphoserine aminotransferase 1)
- RAB3GAP1 (RAB3 GTPase activating protein catalytic subunit 1)
- RAB3GAP2 (RAB3 GTPase activating non-catalytic protein subunit 2)
- RAB40AL (RAB40A like)
- RFC2 (replication factor C subunit 2)
- RPS6KA3 (ribosomal protein S6 kinase A3)
- SCARF2 (scavenger receptor class F member 2)
- SMARCA2 (SWI/SNF related BAF chromatin remodeling complex subunit ATPase 2)
- TBC1D24 (TBC1 domain family member 24)
- TBL2 (transducin beta like 2)
- TFAP2A (transcription factor AP-2 alpha)
- TFAP2B (transcription factor AP-2 beta)
- TGM1 (transglutaminase 1)
- WDR19 (WD repeat domain 19)
- WDR35 (WD repeat domain 35)
- WT1 (WT1 transcription factor)
